Organism: Arabidopsis thaliana
Source: Gene Ontology annotations
Aspect: biological process
Evidence codes: IEA electronic annotation; IMP mutant phenotype

Genes annotated directly (8):
- CLF (SET domain-containing protein): acts upstream of or within, IMP PMID:16527743 | involved in, IEA
- DME (HhH-GPD base excision DNA repair family protein): acts upstream of or within, IMP PMID:16469697
- EMF2 (VEFS-Box of polycomb protein): acts upstream of or within, IMP PMID:16527743
- FIE (Transducin/WD40 repeat-like superfamily protein): acts upstream of or within, IMP PMID:16527743
- MEA (SET domain-containing protein): acts upstream of or within, IMP PMID:19783734 | involved in, IEA
- MET1 (methyltransferase 1): acts upstream of or within, IMP PMID:16648367
- SWN (SET domain-containing protein): acts upstream of or within, IMP PMID:16527743 | involved in, IEA
- VRN2 (VEFS-Box of polycomb protein): acts upstream of or within, IMP PMID:16527743

GO term: epigenetic programming in the endosperm
The global programming of epigenetic modifications following binucleate central cell fertilization. This involves DNA methylation at the silent allele. In the endosperm, maternal genomes are hypomethylated compared with the paternal genome.
Identifier: GO:0141044
Synonyms: epigenetic reprogramming in the endosperm
Parent terms: is a epigenetic programming in the zygotic pronuclei
